# forebrain regionalization (GO:0021871)

Organism: Homo sapiens
Source: miEAA, GO Annotations indirect mature

microRNAs (115):
hsa-miR-1207-5p, hsa-miR-122-3p, hsa-miR-1227-3p, hsa-miR-1228-3p, hsa-miR-1256, hsa-miR-125a-3p, hsa-miR-1273h-5p, hsa-miR-141-3p, hsa-miR-1468-3p, hsa-miR-148a-3p, hsa-miR-148b-3p, hsa-miR-149-3p, hsa-miR-150-5p, hsa-miR-152-3p, hsa-miR-1976, hsa-miR-19a-3p, hsa-miR-19b-3p, hsa-miR-200a-3p, hsa-miR-2116-3p, hsa-miR-2355-5p, hsa-miR-23a-5p, hsa-miR-23b-5p, hsa-miR-302c-5p, hsa-miR-3064-3p, hsa-miR-30b-3p,
hsa-miR-3150b-3p, hsa-miR-3199, hsa-miR-324-3p, hsa-miR-335-5p, hsa-miR-3613-3p, hsa-miR-3619-3p, hsa-miR-365a-5p, hsa-miR-365b-5p, hsa-miR-3681-5p, hsa-miR-3689a-3p, hsa-miR-3689b-3p, hsa-miR-3689c, hsa-miR-3689d, hsa-miR-3691-5p, hsa-miR-3714, hsa-miR-378a-5p, hsa-miR-3934-5p, hsa-miR-4258, hsa-miR-4279, hsa-miR-432-3p, hsa-miR-4433b-3p, hsa-miR-4438, hsa-miR-4632-3p, hsa-miR-4685-5p, hsa-miR-4689,
hsa-miR-4693-3p, hsa-miR-4698, hsa-miR-4707-3p, hsa-miR-4710, hsa-miR-4713-5p, hsa-miR-4722-3p, hsa-miR-4722-5p, hsa-miR-4728-5p, hsa-miR-4736, hsa-miR-4747-5p, hsa-miR-4763-3p, hsa-miR-4764-5p, hsa-miR-4776-5p, hsa-miR-4784, hsa-miR-5004-3p, hsa-miR-5196-5p, hsa-miR-532-3p, hsa-miR-548aj-5p, hsa-miR-548aw, hsa-miR-548f-5p, hsa-miR-548g-5p, hsa-miR-548x-5p, hsa-miR-552-5p, hsa-miR-603, hsa-miR-6134,
hsa-miR-640, hsa-miR-6727-3p, hsa-miR-6747-3p, hsa-miR-6757-3p, hsa-miR-6778-3p, hsa-miR-6779-5p, hsa-miR-6780a-5p, hsa-miR-6785-5p, hsa-miR-6789-3p, hsa-miR-6790-3p, hsa-miR-6799-5p, hsa-miR-6808-5p, hsa-miR-6815-5p, hsa-miR-6821-3p, hsa-miR-6837-5p, hsa-miR-6843-3p, hsa-miR-6848-3p, hsa-miR-6849-5p, hsa-miR-6851-5p, hsa-miR-6858-5p, hsa-miR-6865-5p, hsa-miR-6871-5p, hsa-miR-6879-5p, hsa-miR-6883-5p, hsa-miR-6886-5p,
hsa-miR-6893-5p, hsa-miR-7106-5p, hsa-miR-7113-5p, hsa-miR-7150, hsa-miR-7151-3p, hsa-miR-764, hsa-miR-765, hsa-miR-7850-5p, hsa-miR-7854-3p, hsa-miR-8052, hsa-miR-8485, hsa-miR-873-5p, hsa-miR-93-5p, hsa-miR-940, hsa-miR-9500
